Organism: Homo sapiens
Source: Comparative Toxicogenomics Database

Marker or mechanism genes (44):
- ACE2 (angiotensin converting enzyme 2): PMID 26767952
- ADORA2A (adenosine A2a receptor): PMID 12825092, 16118787, 18305461, 20532872
- APOE (apolipoprotein E): PMID 32057829
- APP (amyloid beta precursor protein): PMID 19664757
- CACNA1C (calcium voltage-gated channel subunit alpha1 C): PMID 28696432
- CARTPT (CART prepropeptide): PMID 12600694
- CHD8 (chromodomain helicase DNA binding protein 8): PMID 35365720
- CHRNA5 (cholinergic receptor nicotinic alpha 5 subunit): PMID 19220484, 29944862
- CHRNB2 (cholinergic receptor nicotinic beta 2 subunit): PMID 23419392
- CNR1 (cannabinoid receptor 1): PMID 15081793, 18690112
- CRH (corticotropin releasing hormone): PMID 11440811, 11875628, 12424556, 12438692, 14575894
- CRHR1 (corticotropin releasing hormone receptor 1): PMID 22231481, 9299637
- CRHR2 (corticotropin releasing hormone receptor 2): PMID 10742108
- CRP (C-reactive protein): PMID 20194079
- DISC1 (DISC1 scaffold protein): PMID 29643356
- DIXDC1 (DIX domain containing 1): PMID 27752079
- DNMT1 (DNA methyltransferase 1): PMID 23791455
- DRD2 (dopamine receptor D2): PMID 18305461, 20532872
- EOMES (eomesodermin): PMID 26415720
- FMR1 (fragile X messenger ribonucleoprotein 1): PMID 28616095
- FOS (Fos proto-oncogene, AP-1 transcription factor subunit): PMID 16488545
- GABRA2 (gamma-aminobutyric acid type A receptor subunit alpha2): PMID 18313124
- GLO1 (glyoxalase I): PMID 22113448
- GNB1 (G protein subunit beta 1): PMID 22113448
- GRM8 (glutamate metabotropic receptor 8): PMID 17434465
- HTR7 (5-hydroxytryptamine receptor 7): PMID 21859099
- IFNA2 (interferon alpha 2): PMID 12297606
- MAGI2 (membrane associated guanylate kinase, WW and PDZ domain containing 2): PMID 25653350
- MAPT (microtubule associated protein tau): PMID 29860433
- MDK (midkine): PMID 19217924
- MECP2 (methyl-CpG binding protein 2): PMID 22231481
- MIF (macrophage migration inhibitory factor): PMID 20177408
- MIR34A (microRNA 34a): PMID 27424985
- NPS (neuropeptide S): PMID 19339610, 21466221
- PAM (peptidylglycine alpha-amidating monooxygenase): PMID 19815072
- RAI1 (retinoic acid induced 1): PMID 18285828
- SERPINA1 (serpin family A member 1): PMID 17659342
- SHANK1 (SH3 and multiple ankyrin repeat domains 1): PMID 18272690
- SLC6A3 (solute carrier family 6 member 3): PMID 19120712
- SLC6A4 (solute carrier family 6 member 4): PMID 18686203
- TAFA2 (TAFA chemokine like family member 2): PMID 29339520
- TG (thyroglobulin): PMID 30373627
- TNF (tumor necrosis factor): PMID 20194079
- UCN (urocortin): PMID 16488545

Therapeutic target genes (4):
- NPS (neuropeptide S): PMID 19339610, 21466221
- NPY (neuropeptide Y): PMID 11440811
- NPY1R (neuropeptide Y receptor Y1): PMID 11440811
- OXT (oxytocin/neurophysin I prepropeptide): PMID 19228979

Disease: Anxiety Disorders
Identifier: MESH:D001008
